Organism: Escherichia coli K-12
Source: Gene Ontology annotations
Aspect: biological process
Evidence codes: EXP inferred from experiment; IBA biological aspect of ancestor; IDA direct assay; IEA electronic annotation; IGI genetic interaction; IMP mutant phenotype; NAS non-traceable author statement

Genes annotated directly (23):
- recB (exodeoxyribonuclease V subunit RecB): acts upstream of or within, IDA PMID:2014257; IMP PMID:6389498
- rarA: acts upstream of or within, IGI with recA PMID:15743409
- rmuC: acts upstream of or within, EXP PMID:10886369 | involved in, IBA
- rpnB (recombination-promoting nuclease RpnB): acts upstream of or within, IMP PMID:28096446 | involved in, IDA PMID:28096446; IBA
- rpnA (recombination-promoting nuclease RpnA): acts upstream of or within, IMP PMID:28096446 | involved in, IDA PMID:28096446; IBA
- pinE (site-specific DNA recombinase): acts upstream of or within, IMP PMID:6310572 | involved in, IEA; IBA
- recA: involved in, IMP PMID:21912525; IMP PMID:4205905; IEA
- recQ (ATP-dependent DNA helicase RecQ): acts upstream of or within, IMP PMID:7868608; IDA PMID:9553043 | involved in, IEA; IBA
- sbcD (ATP-dependent structure-specific DNA nuclease - SbcD subunit): involved in, NAS PMID:11532150
- rayT (REP-associated tyrosine transposase): acts upstream of or within, IDA PMID:22199259 | involved in, IBA
- recD (exodeoxyribonuclease V subunit RecD): acts upstream of or within, IDA PMID:1618858; IDA PMID:2014257 | involved in, IEA; IBA
- sbcC (ATP-dependent structure-specific DNA nuclease - SbcC subunit): involved in, NAS PMID:11532150
- recJ (ssDNA-specific exonuclease RecJ): acts upstream of or within, IMP PMID:6317649 | involved in, IEA; IBA
- rpnE (inactive recombination-promoting nuclease-like protein RpnE): involved in, IBA
- fimB (Type 1 fimbriae regulatory protein FimB): acts upstream of or within, IMP PMID:8101185 | involved in, IEA; IBA
- rpnC (recombination-promoting nuclease RpnC): acts upstream of or within, IMP PMID:28096446 | involved in, IDA PMID:28096446; IBA
- recR: involved in, IDA PMID:17272275; IEA
- priA (primosomal protein N'): acts upstream of or within, IMP PMID:8631700 | involved in, IEA; IBA
- rpoH (RNA polymerase sigma factor RpoH): involved in, IDA PMID:9362499
- recC (exodeoxyribonuclease V subunit RecC): acts upstream of or within, IDA PMID:2014257; IMP PMID:6389498 | involved in, IBA
- recO: involved in, IDA PMID:17272275; IEA
- fimE (regulator for fimA): acts upstream of or within, IMP PMID:8101185 | involved in, IEA; IBA
- topB (DNA topoisomerase III): acts upstream of or within, IGI with recA PMID:11493711; IMP PMID:16164551 | involved in, IBA

Genes annotated directly: involved in, IEA; IBA (8):
- intD (putative integrase)
- intE (putative integrase)
- intR (putative integrase)
- pinQ (putative recombinase PinQ)
- pinR (putative site-specific recombinase)
- xerC (site-specific tyrosine recombinase)
- xerD (site-specific recombinase)
- ybcK (putative recombinase YbcK)

Genes annotated directly: involved in, IEA (17):
rusA, ihfA, intA, yagL, pepA, xisE, rdgC, ssb, intZ, ruvA, intF, intS, ruvB, ihfB, ruvC, recG, recN

Complexes and other annotated entities (2):
- RecOR complex: involved in, IDA PMID:17272275
- sbcCD DNA exo/endonuclease complex: involved in, NAS PMID:11532150

Further genes annotated to more specific terms (54):
insH21 insE5 ydcC insE4 insB5 insI2 insA7 argR insH4 insA5 ybfD rep insB6 uspB insC1 uvrD insH8 insL1 insH6 insA4 insH7 insC5 insE3 insL2 radA
insC4 insB2 insI1 ybjD insC3 insH5 recF insA3 insC6 insH1 insH10 insA2 insI3 insG helD insE1 insB3 insL3 insA6 insC2 insH2 insB4 insH9 insH3 yhhI
insA1 insE2 insB1 insH11

GO term: DNA recombination
Any process in which a new genotype is formed by reassortment of genes resulting in gene combinations different from those that were present in the parents. In eukaryotes genetic recombination can occur by chromosome assortment, intrachromosomal recombination, or nonreciprocal interchromosomal recombination. Interchromosomal recombination occurs by crossing over. In bacteria it may occur by genetic transformation, conjugation, transduction, or F-duction.
Identifier: GO:0006310
Parent terms: is a DNA metabolic process
Child terms with annotated genes: recombinational repair (18); DNA transposition (49); homologous recombination (1); plasmid recombination (3); resolution of DNA recombination intermediates (4)
